HSFY1 (Homo sapiens): relations recorded in curated interaction databases

HSFY1 interacts with AIF1 (IntAct/BioGRID) [PMID 25036637]; AKT1 (IntAct) [PMID 32814053]; ATXN1 (IntAct/BioGRID) [PMID 32296183]; BANP (IntAct/BioGRID) [PMID 26871637]; BDNF (IntAct) [PMID 32814053]; BPIFA1 (IntAct/BioGRID) [PMID 32296183]; CCNK (IntAct/BioGRID) [PMID 32296183]; CHD3 (IntAct/BioGRID) [PMID 28514442, 33961781]; CHD4 (IntAct/BioGRID) [PMID 28514442, 33961781]; CRYAB (IntAct) [PMID 32814053]; DAZAP2 (IntAct) [PMID 32296183]; DTX2 (IntAct/BioGRID) [PMID 32296183]; E2F7 (IntAct/BioGRID) [PMID 25036637]; GCM2 (IntAct/BioGRID) [PMID 25416956, 25910212, 29892012, 31515488, 32296183]; HGS (IntAct/BioGRID) [PMID 26871637]; HNRNPF (IntAct/BioGRID) [PMID 25416956]; HSFY2 (BioGRID) [PMID 25036637]; HSP90AA1 (IntAct) [PMID 32814053]; JAK2 (IntAct/BioGRID) [PMID 27229929]; JPH3 (IntAct) [PMID 32814053]; MIS12 (IntAct/BioGRID) [PMID 28514442]; NDUFS1 (IntAct/BioGRID) [PMID 25036637, 28514442]; NFYC (IntAct/BioGRID) [PMID 32296183]; OTUD7B (IntAct/BioGRID) [PMID 32296183]; PECAM1 (IntAct) [PMID 32814053].
HSFY1 interacts with POTEF (IntAct/BioGRID) [PMID 28514442, 33961781]; PPM1A (IntAct/BioGRID) [PMID 25036637]; QRICH1 (IntAct/BioGRID) [PMID 25416956]; RABEP1 (IntAct/BioGRID) [PMID 25036637]; RAD51 (IntAct/BioGRID) [PMID 28514442]; RBFOX1 (IntAct/BioGRID) [PMID 24722188]; RBM47 (BioGRID) [PMID 25416956]; RBPMS (IntAct/BioGRID) [PMID 27107012]; SATB2 (IntAct/BioGRID) [PMID 28514442, 33961781]; SMARCB1 (IntAct/BioGRID) [PMID 27229929]; SOX15 (IntAct/BioGRID) [PMID 25416956]; SV2B (IntAct/BioGRID) [PMID 25416956]; TBX6 (IntAct/BioGRID) [PMID 24722188, 25416956, 32296183]; TOX2 (IntAct/BioGRID) [PMID 32296183]; TUBA3C (IntAct/BioGRID) [PMID 28514442, 33961781]; TUBA3D (IntAct) [PMID 28514442]; UBE2K (IntAct) [PMID 32814053]; VIM (IntAct) [PMID 32814053].